MP:0001654 hepatic necrosis
Mus musculus, Enrichr library MGI Mammalian Phenotype 2017

Set type: genes associated with a phenotype

Genes (43):
Abcb4, Ada, Amacr, Asah1, Bub1, Ccr2, Chd2, Cxcl12, Fkbp1a, Flna, G6pc1, Gnmt, Gstz1, Ifng, Igfbp1, Il27ra, Il6, Itgb3, Jarid2, Jun, Krt8, Lif, Meg3, Mst1r, Mtf1,
Mug1, Pafah2, Pdcd1, Pkhd1, Plg, Pros1, Ptpn11, Pzp2, Rela, Scg5, Selp, Serpinc1, Slc19a3, Slc26a1, Socs1, Tgfb1, Timp3, Vsir
